Organism: Homo sapiens
Source: CellMarker 2.0
Tissue: Umbilical cord blood
Condition: normal

Marker genes (2):
- Podoplanin: experiment (PMID 34384911)
- Prox-1: experiment (PMID 34384911)

Cell type: Lymphocyte, Umbilical cord blood
Cell Ontology: CL:0000542
Papers: Isolating and characterizing lymphatic endothelial progenitor cells for potential therapeutic lymphangiogenic applications. Acta biomaterialia 2021 (PMID 34384911)
